# nicotine degradation III

Organism: Homo sapiens
Source: HumanCyc, ConsensusPathDB

Genes (10):
UGT2B10, CYP2A6, UGT1A6, UGT2B11, CYP2G1P, UGT1A4, AOX1, CYP4X1, CYP2S1, CYP2U1
